Organism: Homo sapiens
Source: ChEA3 tissue library, pancreas
Content: genes co-expressed with the factor in samples of this tissue

Co-expressed genes (300):
SLC36A2, MAS1, CCNB3P1, CYP1A2, MRPS17P1, SLC52A1, CFAP107, MOBP, RP11-111M22.2, CRX, ADAM29, CTC-543D15.1, ATP1A4, RP11-15G8.1, RPLP0P2, TCF23, KCNG4, NANOG, HYKK, GPR37L1, AC016712.1, RP11-809N15.3, NPFFR1, MEIOC, OTOA,
PSPN, CTD-2521M24.4, PDZD7, ZNF99, STAC2, MORN3, CTC-479C5.12, SAG, LYPD5, GSDMA, COL28A1, PCDHB1, KCTD19, LGSN, CIMIP5, GRM7, SCN2B, RNF222, CATSPER2P1, EFCAB11, SLC5A5, CFAP97D1, DMBT1L1, AC073065.3, RP11-483G21.3,
SLC51A, ZIM3, AC010886.2, PAAF1, TFAP4, RHBG, TCEANC2, ABHD1, ASGR1, SPATA17, GPR83, ZNF527, ZBTB25, HAMP, ACTG1P9, NEK5, CA6, CCL16, RRN3P1, PCBD2, RP11-386I23.1, ADRA1A, CDC20B, RP11-346I3.2, PLA2G2C,
IDO2, ZNF70, ZNF273, HMGB1P39, LRRC74B, CFAP251, TMEM105, ZBTB8B, AC156455.2, TSPAN10, CEACAM22P, TMEM266, WNT9B, MYCBPAP, AC009967.3, ZBTB8A, LRRC2, FBXO48, MMACHC, RP11-153I24.5, ASB18, ZNF726, TRIM72, ARSG, GSTT4,
SPATA21, ANKRD30B, SLC25A45, FBXW10, CTC-539A10.7, ZNF665, AP4S1, SLC13A4, PTCHD1, RP11-358L22.2, ZNF891, ZNF969P, CTD-2369P2.10, PLEKHD1, ZNF674, AC007040.11, LRRC37A5P, SPATA33, PPP5D1P, CTC-281F24.3, ZNF26, DAND5, ATP1B4, CCR4, C1orf167,
PDE6A, STMND1, OR7D2, ARHGAP42P4, RYR3, ZNF716, TVP23A, MTCO1P25, GLB1L3, CA5A, TSEN2, TNFRSF9, CYP4F8, C5orf63, RP11-566K19.12, KIF6, TPTE2P2, SEC14L3, CD300LG, RP11-124D2.7, RP3-499B10.3, AIPL1, SPMIP8, OAZ3, DLEU1,
ADIPOQ, ISLR2, TMEM78, ZNF556, BNIP3P28, FAM9B, CFAP74, TDRD12, C2orf92, TMEM116, RP11-1016B18.1, BNIP3P37, TMPRSS11BNL, CYP3A43, FAM74A4, SLC19A4P, AC110926.4, RBM22P2, CORIN, PRR23C, GPR82, RPL21P135, IZUMO1, ACSF3, ZNF713,
AC105339.1, AP1M1, PINLYP, LRTOMT, PRSS40A, AC083899.1, AC111200.2, ETFBKMT, CICP27, TVP23C, YWHAQP5, BTBD7P1, GPALPP1, CTSLP2, TRMT9B, TRIM73, C12orf76, AGBL1, AC005176.2, SLC1A6, DRC8, FLG2, RP11-382D8.5, CALN1, SLITRK5,
RPS6KA5, LGI1, DRAXIN, XKR5, MDS2, NANOGP1, DOCK8-AS1, LINC03042, Z97634.3, TAF8, B3GNT4, SYNPO2L, GYG2P1, TERB1, INGX, ENPP6, GABRG3, VWA5B1, ZNF843, KLHL33, RPL12P13, ZIK1P1, KIAA1210, SCLY, LRRC37A11P,
RP11-617J18.1, ZNF714, RP4-701O16.5, AL360294.1, GSTO2, RP11-570L14.1, PRSS27, RP11-157G21.2, ZBTB3, PCDH11Y, NUBPL, HSP90AB7P, AC012454.4, GSTZ1, HRH4, RP11-231P20.2, CNGB1, TTC16, RGSL1, SIGLEC8, STKLD1, WDR93, VENTXP4, YAF2, MTND4P30,
ZNF383, ZNF90P3, CCDC27, CRIPTO, SIAH3, AC063976.7, RAD54L2, FRG2, TAF1L, SRL, RP11-77H9.1, ADGRD2, DNAAF1, P2RX5-TAX1BP3, DFFB, H2BC26, AGBL4, TARM1, CATSPERG, ACSM2B, ZNF169, FRA10AC1, BSND, RP11-315D16.2, MARCKSL1P2,
ZNF557, RNFT2, SFXN2, AL354828.1, CCDC30, LRRC57, SLC16A10, RFTN2, ZG16, MKRN9P, NOTO, CCN6, FCAR, RP11-804M7.1, COLEC12, OPHN1, RP1-296G17.3, HYPK, NLRP8, GOLGA6L22, ZNF490, C4orf36, IFT38, FAM161B, RP11-849H4.2

Transcription factor: POU5F1B (POU class 5 homeobox 1B)
